microRNA set: photoreceptor disc membrane (GO:0097381)
Species: Mus musculus
Database: miEAA, GO Annotations indirect mature

microRNAs (2):
mmu-miR-10a-5p mmu-miR-139-5p
